# ADAM-TS Spacer 1

Organism: Homo sapiens
Source: Harmonizome dataset InterPro Predicted Protein Domain Annotations
Set type: protein domain
Association: protein-protein domain associations by sequence similarity to domain signatures
Measurement: association by computational motif search

Genes (23):
ADAMTS6 ADAMTSL2 ADAMTS4 ADAMTS18 ADAMTS19 ADAMTS14 ADAMTS10 ADAMTSL4 ADAMTS15 ADAMTS8 ADAMTS5 ADAMTS20 ADAMTS17 ADAMTS3 PAPLN ADAMTSL5 ADAMTS2 ADAMTS7 ADAMTS9 ADAMTS1 THSD4 ADAMTS16 ADAMTS12

Link: https://www.ebi.ac.uk/interpro/entry/IPR010294
